Organism: Homo sapiens
Source: Harmonizome dataset GO Biological Process Annotations 2025
Set type: biological process
Association: gene-biological process associations from curated gene annotations
Measurement: association by literature curation

Genes (17):
- C3 (complement C3)
- CNEP1R1 (CTD nuclear envelope phosphatase 1 regulatory subunit 1)
- CTDNEP1 (CTD nuclear envelope phosphatase 1)
- FBXW7 (F-box and WD repeat domain containing 7)
- GPLD1 (glycosylphosphatidylinositol specific phospholipase D1)
- KAT5 (lysine acetyltransferase 5)
- LDLR (low density lipoprotein receptor)
- LOC102724428 (salt inducible kinase 1B (putative))
- MFSD2A (MFSD2 lysolipid transporter A, lysophospholipid)
- NR1H2 (nuclear receptor subfamily 1 group H member 2)
- NR1H3 (nuclear receptor subfamily 1 group H member 3)
- PLIN5 (perilipin 5)
- SCARB1 (scavenger receptor class B member 1)
- SIRT1 (sirtuin 1)
- SLC27A1 (solute carrier family 27 member 1)
- SREBF1 (sterol regulatory element binding transcription factor 1)
- TMX1 (thioredoxin related transmembrane protein 1)

Set: regulation of triglyceride biosynthetic process
Any process that modulates the rate, frequency, or extent of triglyceride biosynthesis. Triglyceride biosynthesis is the collection of chemical reactions and pathways resulting in the formation of triglyceride, any triester of glycerol. (Gene Ontology, GO_0010866)
Link: http://amigo.geneontology.org/amigo/term/GO:0010866
